Set: Pancreatic disorders (not diabetes)
Species: Homo sapiens
Database: Enrichr library DisGeNET
Set type: genes associated with a disease
Resource: https://www.disgenet.org

Genes (9):
CD40, KRT8, PRSS2, SPINK1, UGT1A7, CCKAR, CFTR, NTS, TRAP
